# granulocyte macrophage colony-stimulating factor receptor complex

Organism: Bos taurus
Source: Gene Ontology annotations
Aspect: cellular component
Evidence codes: IEA electronic annotation

The heterodimeric receptor for granulocyte macrophage colony-stimulating factor.

Genes annotated directly (2):
- JAK2 (Janus kinase 2): part of, IEA
- CSF2 (colony stimulating factor 2): part of, IEA

Identifier: GO:0030526
Synonyms: GM-CSF receptor complex; granulocyte macrophage colony stimulating factor receptor complex
Parent terms: is a plasma membrane signaling receptor complex
